primary cell septum disassembly
Schizosaccharomyces pombe, Gene Ontology annotations

Dissolution of the primary septum during cell separation.

Identifier: GO:0030994
Synonyms: hydrolysis of primary cell septum; primary cell septum hydrolysis
Parent terms: is a cellular component disassembly; part of septum digestion after cytokinesis
Aspect: biological process
Evidence codes: IBA biological aspect of ancestor; IMP mutant phenotype; TAS traceable author statement

Genes annotated directly (3):
- eng1 (cell septum surface endo-1,3-beta-glucanase Eng1): involved in, IMP PMID:12665550; IMP PMID:18466295; IBA
- rho4 (Rho family GTPase Rho4): involved in, TAS PMID:12796297
- eng2 (endo-1,3(4)-beta-glucanase): involved in, IBA
